GO term: regulation of glutamate secretion
Species: Rattus norvegicus
Database: Gene Ontology annotations
Description: Any process that modulates the frequency, rate or extent of the controlled release of glutamate.
Identifier: GO:0014048
Parent terms: is a regulation of organic acid transport; is a regulation of amino acid transport; is a regulation of secretion by cell
Regulates: regulates glutamate secretion
Child terms with annotated genes: positive regulation of glutamate secretion (19); negative regulation of glutamate secretion (9); regulation of glutamate secretion, neurotransmission (8)
Aspect: biological process
Evidence codes: IDA direct assay; IMP mutant phenotype; ISO sequence orthology; TAS traceable author statement

Genes annotated directly (5):
- Gabbr1 (gamma-aminobutyric acid type B receptor subunit 1): involved in, IDA PMID:15561437
- Grm1 (glutamate metabotropic receptor 1): involved in, TAS PMID:11530226
- Grm2 (glutamate metabotropic receptor 2): involved in, IMP PMID:28700935; IMP PMID:30283001
- Homer2 (homer scaffold protein 2): involved in, IMP PMID:26254965
- Snca (synuclein alpha): acts upstream of or within, ISO

Further genes annotated to more specific terms (28):
- Adora1 (adenosine A1 receptor)
- Adora2a (adenosine A2a receptor)
- Avp (arginine vasopressin)
- Avpr1a (arginine vasopressin receptor 1A)
- Avpr1b (arginine vasopressin receptor 1B)
- Cck (cholecystokinin)
- Dpysl2 (dihydropyrimidinase-like 2)
- Dtnbp1 (dystrobrevin binding protein 1)
- Grin2b (glutamate ionotropic receptor NMDA type subunit 2B)
- Grm7 (glutamate metabotropic receptor 7)
- Hrh3 (histamine receptor H3)
- Htr6 (5-hydroxytryptamine receptor 6)
- Il1b (interleukin 1 beta)
- Il1rn (interleukin 1 receptor antagonist)
- Kmo (kynurenine 3-monooxygenase)
- Npy5r (neuropeptide Y receptor Y5)
- Nr3c1 (nuclear receptor subfamily 3, group C, member 1)
- Ntsr1 (neurotensin receptor 1)
- P2rx7 (purinergic receptor P2X 7)
- Prkg1 (protein kinase cGMP-dependent 1)
- Ptger2 (prostaglandin E receptor 2)
- Ptgs2 (prostaglandin-endoperoxide synthase 2)
- Rab3gap1 (RAB3 GTPase activating protein catalytic subunit 1)
- Slc38a2 (solute carrier family 38, member 2)
- Snap25 (synaptosome associated protein 25)
- Stxbp1 (syntaxin binding protein 1)
- Syt4 (synaptotagmin 4)
- Trh (thyrotropin releasing hormone)
